Organism: Homo sapiens
Source: Enrichr library Orphanet Augmented 2021
Set type: genes associated with a disease
Resource: http://www.orphadata.org/

Genes (101):
ASGR2, F13B, AHSG, SERPINF2, APOA4, ASGR1, ITIH1, AGXT, ABCC6, SLC25A47, AKR1C4, APOA5, APOA2, FETUB, UROC1, HPD, TM4SF5, ALB, SERPIND1, SLC22A9, CREB3L3, SLC17A1, FGB, APOH, PON1,
SULT2A1, AKR1D1, CPN1, CFHR2, C4BPA, LIPC, NR1H4, CRP, HP, ITIH3, SERPINA6, FGG, AFP, UGT2B4, UGT2B10, ANGPTL3, HPR, A1CF, OIT3, SLC22A7, SERPINA7, UGT2B27P, F9, ABCG8, F11,
SERPINA4, TAT, HAO1, AGXT2, F2, ABCG5, APOB, PROC, F7, PRODH2, FGL1, SLC13A5, SAA4, VTN, SERPINA11, AFM, C3P1, FGA, G6PC1, C8A, ENPP7, SLC2A2, APOA1, BHMT, PAH,
APOC1P1, FABP1, SLC17A2, CFHR5, NR0B2, TF, C8B, HNF4A, HRG, ORM1, GC, AMBP, MBL2, APCS, KNG1, CPB2, PLG, SMLR1, TTR, PLA2G12B, UGT2A3, ORM2, ITIH2, SERPINC1, APOC3,
CCND2P1

Set: AApoAII amyloidosis ORPHA:238269
